CYFLUTHRIN
Homo sapiens, DSigDB

Evidence: PubChem bioassay activity

Targets (1):
- NR1H4 (nuclear receptor subfamily 1 group H member 4): Potency 19.4938 uM
